Relations of Homo sapiens MARK2 in MSigDB transcription factor motif sets, through Pathway Commons

MARK2 has its expression controlled by ELK1; ETV4; HNF1A; HNF4A; JUN; MAZ; MEIS1; NF1; NR2F2; PAX4; PPARA [PMID 19710929]; REPIN1; RREB1; SP1.